# increased level of amino acid biosynthesis gene mRNA during vegetative growth

Organism: Schizosaccharomyces pombe
Source: PomBase single-locus phenotype annotations

A cell phenotype observed in the vegetative growth phase of the life cycle in which the amount of one or more amino acid biosynthesis RNAs measured in a cell is higher than normal (i.e. higher than observed in wild-type cells). Amino acid biosynthesis RNAs are transcribed from genes whose products are involved in amino acid biosynthetic processes.

Genes whose perturbation gives this phenotype (2):
- fil1 (zf-GATA type transcription factor): fil1-uORFs_mutated (nucleotide_mutation, Not assayed or wild type, Other) PMID:29432178
- hst4 (histone deacetylase, Sirtuin family, NAD-dependent Hst4): hst4delta (deletion, transcript expression level) PMID:17446861

Identifier: FYPO:0004489
Synonyms: increased level of amino acid biosynthesis gene RNA during vegetative growth; increased level of amino acid biosynthesis gene transcripts during vegetative growth
Parent terms: is a increased level of amino acid metabolism gene mRNA during vegetative growth
